Organism: Homo sapiens
Source: Enrichr library Virus-Host PPI P-HIPSTer 2020
Set type: human proteins that interact, or are predicted to interact, with a virus or viral protein
Resource: http://phipster.org/

Genes (48):
ABCA1, ABCA10, ABCA3, ABCA5, ABCA6, ABCA7, ABCA9, ABCB1, ABCB11, ABCB4, ABCB8, ABCC1, ABCC11, ABCC12, ABCC3, ABCC5, ABCC6, ABCC9, ABCE1, ABCF2, ABCF3, ABCG1, ABCG5, ABCG8, ATM,
BRCA1, CDK2, CFTR, CSNK2A1, ESR1, EZR, FN1, GRB2, GSK3B, RAD23B, SRC, STAT1, STAT3, SUMO1, SUMO2, TAP1, TAP2, TERF1, TERF2, TK1, UBC, UBD, VCP

Gene list: Human adenovirus 22 IVa2 (gene: IVa2)
